# negative regulation of thrombin-activated receptor signaling pathway

Organism: Mus musculus
Source: Gene Ontology annotations
Aspect: biological process
Evidence codes: IEA electronic annotation; ISO sequence orthology

Any process that stops, prevents, or reduces the frequency, rate or extent of thrombin-activated receptor protein signaling pathway activity. A thrombin receptor signaling pathway is the series of molecular signals generated as a consequence of a thrombin-activated receptor binding to one of its physiological ligands.

Genes annotated directly (1):
- Plek (pleckstrin): involved in, IEA; ISO

Genes annotated directly: involved in, ISO (4):
Met, Snca, Stmn1, Serpine1

Identifier: GO:0070495
Synonyms: negative regulation of thrombin receptor signaling pathway
Parent terms: is a negative regulation of G protein-coupled receptor signaling pathway; is a regulation of thrombin-activated receptor signaling pathway
Regulates: negatively regulates thrombin-activated receptor signaling pathway
